microRNA set: regulatory T cell differentiation (GO:0045066)
Species: Mus musculus
Database: miEAA, GO Annotations indirect mature

microRNAs (48):
- mmu-miR-5098
- mmu-miR-466d-5p
- mmu-miR-1187
- mmu-miR-142a-5p
- mmu-miR-466i-5p
- mmu-miR-466m-5p
- mmu-miR-297a-5p
- mmu-miR-669m-5p
- mmu-miR-511-3p
- mmu-miR-466a-3p
- mmu-miR-3969
- mmu-miR-181b-5p
- mmu-miR-466l-5p
- mmu-miR-1198-5p
- mmu-miR-466p-5p
- mmu-miR-466o-3p
- mmu-miR-743a-3p
- mmu-miR-466e-3p
- mmu-miR-106b-5p
- mmu-miR-93-5p
- mmu-miR-466e-5p
- mmu-miR-130b-3p
- mmu-miR-466m-3p
- mmu-miR-210-3p
- mmu-miR-467g
- mmu-miR-297c-5p
- mmu-miR-20b-5p
- mmu-miR-5101
- mmu-miR-466d-3p
- mmu-miR-106a-5p
- mmu-miR-466p-3p
- mmu-miR-466j
- mmu-miR-29b-2-5p
- mmu-miR-466a-5p
- mmu-miR-17-5p
- mmu-miR-466b-3p
- mmu-miR-466n-3p
- mmu-miR-20a-5p
- mmu-miR-743b-3p
- mmu-miR-297b-3p
- mmu-miR-466k
- mmu-miR-466n-5p
- mmu-miR-669m-3p
- mmu-miR-297b-5p
- mmu-miR-466c-3p
- mmu-miR-466h-5p
- mmu-miR-1b-5p
- mmu-miR-331-5p
